Organism: Rattus norvegicus
Source: Rat Genome Database disease ontology annotations
Evidence codes: ISO sequence orthology

Genes annotated directly (1):
- Hic1 (HIC ZBTB transcriptional repressor 1): ISO from CTD PMID:21297660

Further genes annotated to more specific terms (147):
Abcb1a, Adrb2, Aire, Akt1, Alox12, Alox15, Alox5, Alx4, Ang, Anxa1, Apc, Apc<Pirc>, Atm, Axin2, Bdnf, Bmpr1a, Brca1, Brca2, C3, Cat, Ccl1, Ccl11, Ccl2, Ccl20, Ccl24,
Ccl26, Ccnd1, Ccr2, Ccr6, Cd44, Cdx2, Cftr, Chek2, Chia, Chit1, Crlf2, Csf1r, Ctnna1, Ctnnb1, Cxcl1, Cxcl3, Cyp24a1, Cyp26a1, Cysltr1, Defa5, Dnah1, Dnah11, Dnah5, Egfr, Egr1,
F5, Fas, Fgf1, Fgf2, Fmo3, Ghr, Gnrh1, Grem1, Gstm1, Gstt1, Hdac2, Hgf, Icam1, Ifng, Igf1, Ihh, Il10, Il13, Il16, Il17a, Il17f, Il1a, Il21, Il22, Il5ra,
Il9, Ilk, Itgal, Itih4, Jun, Kdr, Kitlg, Lepr, Lrg1, Ltc4s, Map3k8, Mbl2, Mcc, Met, Mir155, Mlh1, Mmp1, Mmp2, Mmp9, Msh3, Muc5ac, Mutyh, Myd88, Nos2, Nos3,
Nthl1, Pde4d, Pkd1, Plaur, Plcg1, Pms1, Pms2, Pold1, Pole, Pon1, Ppp1r9b, Ptgdr2, Ptger2, Ptgs1, Ptgs2, Rabl3, Rbm20, Rnf43, RT1-Ba, RT1-Bb, RT1-CE13, RT1-Da, RT1-Db1, Sema4a, Septin9,
Serpine1, Slc2a10, Smo, Sod1, Sod2, Sod3, Stat3, Stk11, Tbx21, Tgfb1, Tlr2, Tlr4, Tlr7, Tnc, Tnf, Tnfrsf1a, Tnfrsf1b, Trpm7, Tslp, Vdr, Vegfa, Wfdc2

Disease: Polyps
Discrete abnormal tissue masses that protrude into the lumen of the DIGESTIVE TRACT or the RESPIRATORY TRACT. Polyps can be spheroidal, hemispheroidal, or irregular mound-shaped structures attached to the MUCOUS MEMBRANE of the lumen wall either by a stalk, pedunculus, or by a broad base.
Identifier: DOID:9003896
Synonyms: Polyp
Parent terms: is a Anatomical Pathological Conditions
Child terms with annotated genes: Adenomatous Polyps (43); Nasal Polyps (92); Intestinal Polyps (24)
